Drugs and their targets in the Therapeutic Target Database (DSigDB)
Organism: Homo sapiens

CHEMBL436624: inhibitor of KIF11
adociasulfate-2: inhibitor of KIF11
CHEMBL1170444: inhibitor of KIF11
Peptide analogue, 1: inhibitor of KISS1R
U 75302: agonist of KISS1R; drug s of KISS1R
Kisspeptin-10: inhibitor of KISS1R
9-Methoxyellipticine: inhibitor of KIT
9-Bromoellipticine: inhibitor of KIT
Nilotinib: multitarget of KIT, ABL1, ABL2; inhibitor of KIT, ABL1, ABL2; drug s of KIT, ABL1, ABL2
Kalbitor: inhibitor of KLKB1; drug s of KLKB1
ZK-813039: inhibitor of KLKB1, F10
ZK-810388: inhibitor of KLKB1, F10
ZK-814048: inhibitor of KLKB1, F10, ELANE
(3-nitropyrazol-1-yl)-phenylmethanone: inhibitor of KLKB1, F2, ELANE
3-hydroxyhippuric acid: inhibitor of KYNU
3-methoxydesaminokynurenine: inhibitor of KYNU
3,6,9,12,15-Pentaoxaheptadecane: inhibitor of KYNU
3-hydroxydesaminokynurenine: inhibitor of KYNU
CHEMBL381203: inhibitor of LCK
CHEMBL543904: inhibitor of LCK
CHEMBL135853: inhibitor of LCK
Tyrphostin 25: inhibitor of LCK
AGN-PC-04X1UH: inhibitor of LCK
gluconolactone: inhibitor of LCT
ETHYL (1E)-2-PHENYL-N-(SULFOOXY)ETHANIMIDOTHIOATE: inhibitor of LCT
Alpha-d-xylopyranose: inhibitor of LCT
2-DEOXY-2FLUORO-GLUCOSE: inhibitor of LCT
CHEMBL456077: inhibitor of LCT
GOX: inhibitor of LCT
Hyacinthacine B3: inhibitor of LCT
PFFFFF: inhibitor of LGALS3
2,3,5,6-TETRAFLUORO-4-METHOXY-BENZAMIDE: inhibitor of LGALS3
CHEMBL495495: inhibitor of LIPE
oxybenzone: inhibitor of LIPE
CHEMBL493092: inhibitor of LIPE
MLS003115376: inhibitor of LIPE
BENZYL BENZOATE: inhibitor of LIPE
Ethiofencarb: inhibitor of LIPE
BIFENOX: inhibitor of LIPE
CHEMBL190349: inhibitor of LPAR1
